positive regulation of voltage-gated calcium channel activity
Xenopus tropicalis, Gene Ontology annotations

Any process that activates or increases the frequency, rate or extent of voltage-gated calcium channel activity.

Identifier: GO:1901387
Synonyms: activation of depolarization-activated voltage gated calcium channel activity; activation of depolarization-activated voltage-gated calcium channel; activation of depolarization-activated voltage-gated calcium channel activity; activation of voltage gated calcium channel activity; activation of voltage-dependent calcium channel activity; activation of voltage-gated calcium ion channel activity
Parent terms: is a regulation of voltage-gated calcium channel activity; is a positive regulation of cation channel activity
Aspect: biological process
Evidence codes: IBA biological aspect of ancestor; ISS sequence or structural similarity

Genes annotated directly (3):
- stac (SH3 and cysteine rich domain): involved in, IBA
- stac2 (SH3 and cysteine rich domain 2): involved in, IBA
- stac3 (SH3 and cysteine rich domain 3): acts upstream of or within, ISS
